18410693-TableS4
Homo sapiens, Harmonizome dataset GeneSigDB Published Gene Signatures

Study: PMID:18410693
Link: http://genesigdb.org/genesigdb/signaturedetail.jsp?signatureId=18410693-TableS4
Set type: PubMedID
Association: gene-PubMedID associations by PubMedID of publication reporting gene signature
Measurement: association by data aggregation

Genes (71):
ACAD8, ANKS1B, APBB2, ARHGAP27, ARHGAP45, ARL4C, B3GALNT2, CD58, CIRBP, CMTM3, CMTM8, CYRIA, DESI2, EAF2, EFR3A, ELOVL5, EVI2A, FAM3C, FAT1, FKBP5, FLI1, GALNT1, GLT1D1, GNAQ, GNPTAB,
GOLGA3, HIP1R, HMX2, HPCAL1, HTRA3, IGSF3, IRAG2, KANK1, KIAA0040, LRRC15, MAPKAPK2, MERTK, MME, MPP7, MSN, MTCL1, NCAPD3, NID2, PARP1, PBX1, PHACTR3, PITPNC1, PLEKHF2, PNP, PRR5,
PTBP2, RNASET2, SCCPDH, SESN1, SLAMF1, SLC27A2, SNAP23, SOCS2, SORBS1, SS18L2, SUSD6, SYNPO, SYT1, THEMIS2, THYN1, TMEM131L, TRIB2, TSPAN17, VPS26B, WNT16, ZNF618
